Organism: Rattus norvegicus
Source: Gene Ontology annotations
Aspect: biological process
Evidence codes: ISO sequence orthology

Genes annotated directly (4):
- Bcl9 (BCL9, transcription coactivator): acts upstream of or within, ISO
- Myod1 (myogenic differentiation 1): acts upstream of or within, ISO
- Tmem182 (transmembrane protein 182): involved in, ISO
- Klf5 (KLF transcription factor 5): acts upstream of or within, ISO

Further genes annotated to more specific terms (5):
- Ptgfrn (prostaglandin F2 receptor inhibitor)
- Cd81 (Cd81 molecule)
- Mymx (myomixer, myoblast fusion factor)
- Mymk (myomaker, myoblast fusion factor)
- Cd9 (CD9 molecule)

GO term: myotube differentiation involved in skeletal muscle regeneration
The process in which a relatively unspecialized cell acquires specialized features of a myotube cell. Myotube differentiation starts with myoblast fusion and the appearance of specific cell markers (this is the cell development step). Then individual myotubes can fuse to form bigger myotubes and start to contract. This process occurs as part of the process of skeletal muscle regeneration. Myotubes are multinucleated cells that are formed when proliferating myoblasts exit the cell cycle, differentiate and fuse.
Identifier: GO:0014908
Parent terms: is a myotube differentiation; part of skeletal muscle tissue regeneration
Child terms with annotated genes: myoblast fusion involved in skeletal muscle regeneration (5); myotube cell development involved in skeletal muscle regeneration (1)
